# sphingosine metabolic process

Organism: Homo sapiens
Source: Harmonizome dataset GO Biological Process Annotations
Set type: biological process
Association: gene-biological process associations from curated gene annotations
Measurement: association by literature curation

The chemical reactions and pathways involving sphingosine (sphing-4-enine), trans-D-erytho-2-amino-octadec-4-ene-1,3-diol, a long chain amino diol sphingoid base that occurs in most sphingolipids in animal tissues. (Gene Ontology, GO_0006670)

Genes (10):
SGPP2, SPHK1, SPTLC2, SGPP1, ACER3, ACER1, ACER2, SPHK2, SPTLC1, GBA1

Link: http://amigo.geneontology.org/amigo/term/GO:0006670
